Organism: Xenopus laevis
Source: Gene Ontology annotations
Aspect: biological process
Evidence codes: IEA electronic annotation

Genes annotated directly (1):
- otogl2.L (otogelin L homeolog): acts upstream of or within, IEA

GO term: L-arabinose metabolic process
The chemical reactions and pathways involving L-arabinose, the D-enantiomer of arabino-pentose. L-arabinose occurs free, e.g. in the heartwood of many conifers, and in the combined state, in both furanose and pyranose forms, as a constituent of various plant hemicelluloses, bacterial polysaccharides etc.
Identifier: GO:0046373
Synonyms: L-arabinose metabolism
Parent terms: is a arabinose metabolic process
